Disease: FASTKD2-related infantile mitochondrial encephalomyopathy
Species: Homo sapiens
Database: Orphanet rare diseases and associated genes
Description: A rare, genetic, mitochondrial oxidative phosphorylation disorder characterized by infantile-onset encephalomyopathy presenting with developmental delay, slowly progressive hemiplegia, intractable epileptic seizures and asymmetrical brain atrophy with dilatation of the ipsilateral ventricle system. Additional features include optic atrophy, mildly increased plasma and/or CSF lactate and decreased cytochrome c oxidase activity in skeletal muscle biopsy.
Identifier: ORPHA:166105
Parent terms: is a Mitochondrial oxidative phosphorylation disorder with no known mechanism; is a Neurometabolic disease

Associated genes (1):
- FASTKD2 (FASTK mitochondrial RNA regulator 2): disease-causing germline mutation(s) (loss of function), PMID:18771761
